Pathway: Naproxen Action Pathway
Species: Rattus norvegicus
Database: SMPDB, Enrichment Map gene sets
Identifier: SMP0000120
Note: members projected from human orthologs

Genes (25):
Cyp2b2, Alox15b, Akr1c3, Gpx1, Prxl2b, Tbxas1, Ltc4s, Lta4h, Ptgs2, Alox5, Cyp2j4, Ptgis, Cyp4f4, Ptges, Cyp4f17, Cbr1, Ephx2, Ptgs1, Alox12, Cyp2u1, Ptgds, Cyp2e1, Alox15, Alox12b, Cyp4f18
